# MP_LETHALITY_DURING_FETAL_GROWTH_THROUGH_WEANING_INCOMPLETE_PENETRANCE

Organism: Mus musculus
Source: MSigDB 2026.2.Mm, Mammalian Phenotype Ontology

the appearance of lower than Mendelian ratios of organisms of a given genotype due to death of some, but not all of the organisms between the completion of organogenesis and weaning age (Mus: E14 to approximately 3 weeks of age)

Members (1134):
Kdm3b, Emb, Tbx3, Ahi1, Kirrel1, Jam3, Ppm1k, Rit1, Carm1, Slc52a3, Robo1, Khdrbs1, Chmp1a, Bcl2, Hoxb1, Pcsk1, Ptprs, Cyp1a2, Stk36, Hmgcs2, Grid2, Mad2l2, Rad23b, Maml1, Agpat1,
Ctnna2, Rybp, Tasp1, Atxn1l, Bcl6, Amotl1, Esrrg, Gfus, Map3k4, Prox1, Atf2, Specc1l, Zfhx3, Pdlim7, Pomc, Akna, Cecr2, Alx4, Sall4, Dnaaf2, Cnga2, Herc2, Ift27, Cux1, Dnm3os,
Lats1, Tnrc6b, Smg9, Ptgs1, Nsdhl, Ngly1, Slc5a7, Krt14, Krt4, Ptpn2, Ezr, Hoxb4, Pex2, Hsd17b2, Topors, Src, Ppm1l, Nr5a1, Eid1, Sulf2, Clcn7, Lrrc4b, Polr2a, Glra1, Camsap1,
Nfat5, Btbd7, Hes7, Fezf1, Edn2, Kit, Vezf1, Qki, Mfsd2a, Itgb3, Pds5b, Sox10, Wwtr1, Tmprss6, Cavin1, Kmt2e, B3gnt5, Sox18, Ehd1, Tbx5, Tctn3, Peg3, Gjb5, Dnah5, Trp53bp2,
Phf20, Pdgfc, Crim1, Bscl2, Lgi4, Atp7a, Pex7, Atp6v0a4, Ebp, Hdac8, Mrtfb, Hsd17b4, Elp1, Ngfr, Tgfbr3, Mapk1, Samd1, Mbd5, Gsx1, Cyp7a1, Sorbs2, Pax9, Zic3, Slc9a6, Lpar1,
Arf6, Cdk10, Discn, Dvl2, Hoxa13, Pcsk6, Plod2, Scg5, Prkaca, Adcy3, Mymx, Larp7, Psap, Brd2, Ghitm, Tbx22, Frem2, Csf1, Stim1, Alx3, Cd274, Gas1, Arhgap35, Hmox1, Camsap3,
Ube2l3, Calr, Col10a1, Rce1, Rapgef2, Lamp2, Rere, Drc1, Gga3, Adamts1, Adtrp, Gria2, Rnd3, Gcm2, Tet2, Aebp1, Eif2ak4, Pax2, Fscn1, Acadm, Plagl1, Cfap70, Lgr4, Bahcc1, Itga8,
Klf3, Suco, Clp1, Lhx8, Col5a2, Drd1, Dlk1, Gnb5, Rpl5, Rims1, Rc3h2, Gpi1, Hopx, Zcchc8, Flrt2, Pdgfrb, Edn3, Eps15l1, Dbh, Orai1, Adamtsl2, Tnfrsf11b, Fryl, Scd2, Nr1d2,
Srsf10, Abl1, Grb10, Sftpb, Nkx2-3, Runx1t1, Cdo1, Ada, Fam20a, Rassf9, Dazap1, Tspan15, Ctcf, F7, Cbx3, Syk, Apaf1, Pkd2, Agpat2, Ntf3, Mbtd1, Gabra1, Arhgap1, Flrt3, Hoxa1,
Rbl1, Aip, Mex3a, Ptk2, Tmtc3, Hsf2, Hoxc13, Deaf1, Runx3, Nkx1-1, Dmtf1, B9d1, Eif2ak3, Cybb, Neurod4, Pdgfa, Gap43, Hells, Gpc3, Mex3b, Baiap2, Gpr4, Hyal2, Nrp1, Vcan,
Shank3, Myo10, Tut4, Smpd3, Trpm6, Kcmf1, Mef2a, Rb1, Dscam, B4gat1, Bmp7, Lrp6, Col1a1, Ank1, Cpap, Rad50, Atox1, Cap2, Lmo7, Smarca4, Slc2a3, Sdccag8, Nexn, Zswim6, Celf1,
Gldc, Cdc42ep1, Klf1, Loxl3, Ntrk2, Elavl2, Impa1, Flnb, Pts, Ptpn11, Fam83h, Cfap53, Bbs4, Th, Scn5a, Foxa2, Gfra1, Bmp1, Foxl2, Fut8, Fmc1, Clta, Hesx1, Vegfa, Lrpap1,
Fbxl12, Hip1, Sf3b2, Sh2d3c, Dscaml1, Rplp1, Pitpna, Mks1, Npr2, Ccnd1, Wnt1, Sav1, Usp1, Fbxo11, Hmx3, Birc6, Dppa4, Hspg2, Cxcl14, Mex3c, Ank2, Prtg, Adam17, Hoxa5, Hap1,
Pole4, Tph2, Arx, Tor1a, Ikzf1, Slx4, Cxcl12, Scn1a, Fos, Slc18a2, Dhrs3, Fgfr2, Sall2, Sp2, Kif19a, Fkrp, Hp1bp3, Zmynd10, Gnb1, Tars1, Smarcc2, Phf6, Zfp423, En1, Lfng,
Foxj1, Etv5, Ctsl, Gata4, Nme1, Igf2bp1, Tcf7l1, Csgalnact1, Selenop, Mocos, Mn1, Zeb1, Hes1, F8, Hoxb2, Defb1, Tle3, Grip1, Plxnb2, Hoxd3, Dvl3, Casp3, Clxn, Atf4, Casp9,
Fgfr1, Crkl, Syne1, Lpp, Tll1, Foxn1, Gnas, Onecut1, Tcf12, Asap1, Bdnf, Fgfr3, Sppl3, F2rl1, Mir1a-2, Chaserr, Ldb3, Ryk, Dicer1, Cby1, Uggt1, Csf2, Clptm1l, Gata2, Myc,
Nsd2, Nrxn3, Kif26a, Adcyap1, Fshr, Apc, Fbxw8, Pkd1, Haglr, Lbr, Bub1, Dcx, Runx2, Dsg4, Pik3cb, Ap1m2, Aff1, Strada, Slc35c1, Mmp14, Cnr1, Ift140, Kcnn2, Stmn2, Araf,
Slc12a2, Snrpn, Pip4k2b, Cbs, Flna, Xpnpep1, Csrp3, Itgb1bp1, Musk, Dmrta2, Vangl2, Patz1, Pikfyve, Tk1, Mtm1, Chrd, Zfp36l3, Gnaq, Ppib, Scrib, Stat3, S1pr2, Nrdc, Slc20a1, Dnajb9,
Magoh, Arih2, Cdkn1c, Hapln1, F2r, Hoxc8, Lrp2, Pdzrn3, Hbegf, Bace1, Prokr2, Acvr2b, Loxl2, Gyg1, Sik3, Hcn2, Slc4a1, Mark2, Magel2, Ikbkg, Atn1, Dyrk1a, Bicd2, Sostdc1, Sbf1,
Ttc8, Serpinc1, Kitl, Nubp2, Otx2, Nuak2, Rxra, Hs6st1, Cxcr4, Adam19, Rps27l, Notch2, Aco1, Scn9a, Col17a1, Slc30a4, Creb1, Itgb1, Cep55, Htt, Cebpg, Nr1d1, Angptl4, Tinagl1, Nphs1,
Anks1b, Ola1, Yy1, Prmt9, Fbxo41, F10, Fam20c, Eya1, Cacna1a, Adam22, Cpeb4, Rap1gds1, Gabrb3, Ren1, Bicc1, Lig4, Lefty2, Dand5, Foxn4, Tfap2b, Spry4, Bbs5, Asxl1, Ret, Tnip1,
Crebbp, Hp, Gnai2, Itpa, Eri1, Gabra2, Hps1, Rfx3, Map1b, Asxl2, 3425401B19Rik, Col2a1, Ift88, Ywhaz, Nkx2-5, Daam1, Erbb3, Scnn1g, Galnt1, Tshz1, Nfe2l1, Fto, Dnajc6, Stub1, Lefty1,
Mfsd12, Ube3a, Csad, Fbxo22, Fzd2, Card14, Map6, Mettl23, Sox17, Hoatz, Prop1, Slc39a4, Npepps, Tnks2, Mcrip1, Atp7b, Cyp11a1, Jun, Fkbp1a, Stx1a, Lep, Lpin1, Marcks, Ywhae, Brca2,
Igf1, Rsph9, Zbtb20, Tfpi, Ski, Ybx1, Ppm1g, Clmp, Recql4, Runx1, Fubp1, Pth1r, Mnt, Errfi1, Utf1, Tmem67, Surf1, Zfp110, Tial1, Polb, Sinhcaf, Sirt1, Bdkrb2, Gabrg2, Stxbp5l,
Dsg3, Chrng, Nek7, Pax6, Wdr1, Brd4, Akt1, Thra, Dpp9, Lmx1b, Cnpy3, Gcgr, Foxi1, Nr2f2, Cycs, Igf2r, Adam12, Bmpr2, Itgb2, Slc5a3, Ccser2, Ryr2, Raf1, Tnfaip3, Shtn1,
Kcnq2, Mest, Wdr11, Htr2b, Ppia, Foxf1, Prmt3, Fancd2, Nppc, Nin, Ptch1, Basp1, Fus, Pitx2, Crk, Shank2, Kdm6a, Cyp11b2, Otx1, Ovol1, Dmbx1, Htr2c, Csnk1d, E2f3, Ahr,
Dll3, Nek1, Ube2j1, Mbnl2, Twsg1, Gga2, Trip13, Rpl27a, Anp32b, Plagl2, Actn4, Irf2bp2, Jag2, Naxd, Gigyf2, Tomm5, Cacna2d2, Myh11, Thbd, Plppr4, Traf6, Grin1, Socs3, Trp63, Mecom,
Mir1a-1, Notum, Wnt4, Jarid2, Kdm5b, Srebf1, Mllt3, Ddc, Git1, Senp1, Id4, Snx5, Braf, Rps12, Canx, Inpp5e, Smad7, Bsg, Fev, Kmt2b, Rpl38, Fgf9, Plcb4, Ift80, Pdgfb,
Mdfi, Epcam, Ptpn9, Gata1, Il6st, Scn8a, Prkdc, Zfp148, Ercc6l, Gli2, Ap3d1, Cers1, Postn, Pepd, Gas8, Slc6a4, Aprt, Pde4d, Agt, Mus81, Actg1, Cald1, Ppargc1b, Reln, Gys1,
Gpd2, Phactr4, Jade1, Mcph1, Lif, Nedd4, Plac1, Npas3, Twist2, Cbl, Ggcx, Rif1, Arhgap31, Sall1, Fgf3, Igf2, Ndn, Dio3, Cbx2, Slc7a10, Pomgnt1, Vgf, Arid5b, Snai2, Smtn,
Capn5, Neb, Ranbp9, Hmx1, Hoxb3, Akap6, Col19a1, Chd4, Maf, Nfia, Myo5a, Ppp1r13l, Zic4, Snap25, Dlg4, Sh2b1, Pon3, Nrp2, Odad3, Blmh, Oca2, Tbp, Pogz, Kat6b, Ube2w,
Gm26878, Rtl1, Egfr, Tulp3, Vamp8, Ntrk1, Gga1, Pias4, Tcf3, Tubb4b, Fgf8, Azin1, Slc7a7, Zfp950, Chtop, Rab18, Ackr3, Pex1, Pou3f1, F3, Strbp, Nrk, Gba1, Nedd4l, Fign,
Ate1, Rora, Dnaaf4, Kdm4b, Ano6, Phf13, Insm1, Zic1, Nipbl, Dock1, Adcyap1r1, Sod2, Col3a1, Prss8, Mir124a-1, Ap3b1, Lama2, Chd7, mt-Rnr2, Hcfc1, Egr3, Heg1, Nphs2, Galc, Arrdc3,
Col4a1, Snap91, Pik3ca, Foxq1, Dnm2, Egr2, Psip1, Hltf, Neurod1, Kras, Gnal, Rai1, Tsc1, Sox3, Upk2, Gab1, Vax1, Rap1b, Cdon, Synj1, Foxb1, Rxrb, Sumf1, Atp2a2, Sgta,
Star, Epha3, Slc23a1, Sh3pxd2a, Myh10, Usf2, Pax7, Neurog2, Bcl10, Meox2, Ncoa6, Scarb1, Mrap, Ubl4a, Lrp1, Fbxl20, Aff4, Ptgs2, Pierce1, Fmn1, Ngf, Glyr1, Hmga2, Mir92-1, Gdf6,
Fes, Dnmt3b, Mir127, Nos3, Srrm4, Pdgfra, Intu, Mdfic, Cc2d1a, Cacna1c, Spi1, Gas2l2, Ssbp2, Slc26a3, Cop1, Sar1b, Slc4a2, Glrb, Col12a1, Fgf15, Nr2f1, Serp1, Tsc2, Ppp2r5c, Chrna3,
Cebpa, Trio, F2, Zfp385a, Zfpm1, Mir592, Alk, Maz, Slit2, B4galt1, Brinp1, Ehmt1, Gnao1, Pura, Tgfb1, Id2, Ednrb, Sema3c, Glg1, Foxp1, Ten1, Srsf5, Bmi1, Fgg, Mgrn1,
Xrcc5, Ppargc1a, Hdac2, Picalm, Pkhd1, Adnp, Nisch, Ebf2, Tal1, Nfe2, Cul4b, Celf2, Wnt2, Pcgf2, Trp53, Mgat2, Micu1, Gja1, Mycn, Rhbdf1, Inhbb, Jag1, Kat2a, Capn2, Sox7,
Tfcp2l1, Oxsr1, Itpr1, Lhx3, Hsd11b2, Cacna1b, Pgap1, Cftr, P2ry4, Cnbp, Foxn3, Gucy1b1, Tcf20, Lmod2, Dact1, Ifitm5, Adra2b, Mir205, Tex19.1, F9, Kdm2b, Helt, Parp6, Fgfrl1, Pias1,
Sema3a, Celf4, Lrp5, Irf6, Mc2r, Arnt2, Hey2, Ltbp1, Slc9a1, Cdk4, Sptb, Eftud2, Sp4, Tnni2, Wiz, Foxp2, Lin28a, Pdpn, Chst14, Gskip, Mmut, F11r, Por, Chd2, Kif1a,
Dab1, Trp73, Pparg, Phip, Epas1, Lman1, Gusb, Rabgef1, Mcm4, Fbln1, Npm1, Scn4a, Kmt2a, Ddx3x, Shh, Ubr3, Gabbr1, Elk3, Meg3, Pex10, Lcp2, Arhgap29, Tab2, Actc1, Bag6,
Sh3rf2, Krt16, Nacc1, Traf2, Pkd1l1, Mcm3, Ace, Nfib, Clec16a, Ets1, Tbx1, Slc11a2, Cic, T, Prkch, E2f4, Pax5, Sgpp1, Spef2, Pls3, F5, Ercc1, Spry1, Bud23, Sox2,
Smarcad1, Ulk4, Kcnj1, Lamb3, Rad9b, Llgl2, Gprc5b, Kcna1, Eef2, Gas2l3, Zfx, Npr3, Elf3, Cbfa2t2, Spta1, Kcnq3, Ssbp3, Shox2, Tgfb2, H3f3a, Smc3, Prkd1, Frrs1l, Cfc1, Krt1,
Gtf2a1, Sumo1, Bmp4, Cited1, Mir124a-1hg, Prdm1, Stk11, Ep300, Phf2, Oxct1, Aldh1a2, Card10, Mta2, Rock1, Spry2, Ctbp1, Smad2, Pfn1, Egfl7, Slitrk1, Hoxc4, Sox6, Cpeb2, Cebpb, Vamp5,
Derl2, Gja5, Ltbp4, Ift56, Efnb1, Mospd3, Foxl1, Zfp57, Sos1, Hexim1, Sv2a, Arb2a, Ghr, Psen1, Mboat7, Scyl2, Gt(ROSA)26Sor, Rara, Lmo4, Cc2d2a, Inka1, Unc79, Pax3, Atf5, Lama4,
Clec1b, Actl6b, Pik3r1, Abca1, Ndst1, Shisa2, Fras1, Nr3c1, Tia1

Exact source: MP:0011112
